Organism: Homo sapiens
Source: Harmonizome dataset HMDB Metabolites of Enzymes
Set type: metabolite
Association: protein-metabolite associations by manual literature curation
Measurement: association by literature curation

Genes (42):
ABHD4 ATP10A ATP10B ATP10D ATP11A ATP11B ATP11C ATP8A1 ATP8A2 ATP8B1 ATP8B2 ATP8B3 ATP8B4 ATP9A CEPT1 NAPEPLD PEBP1 PEBP4 PEMT PISD PLA2G10 PLA2G12B PLA2G1B PLA2G2D PLA2G2E
PLA2G2F PLA2G3 PLA2G4A PLA2G4B PLA2G5 PLA2G6 PLD1 PLD2 PLD3 PLD4 PLSCR1 PLSCR2 PLSCR3 PLSCR4 PLSCR5 PLTP SELENOI

Gene set: PE(24:0/18:0)
Link: http://www.hmdb.ca/metabolites/HMDB09717
